larval abdominal 3 posterior commissure
Drosophila melanogaster, FlyBase phenotype annotations (phenotypic class, or the anatomical structure affected)

Any larval abdominal posterior commissure (FBbt:00001125) that is part of some larval abdominal 3 neuromere (FBbt:00111035).

Identifier: FBbt:00001128
Parent terms: is a larval abdominal posterior commissure; part of larval abdominal 3 neuromere

Genes whose perturbation gives this phenotype (1):
- pnt (pointed): pnt<Δ56> PMID:8244007; pnt<Δ18> PMID:8244007
